regulation of vascular permeability
Sus scrofa, Gene Ontology annotations

Any process that modulates the extent to which blood vessels can be pervaded by fluid.

Identifier: GO:0043114
Parent terms: is a vascular process in circulatory system; is a regulation of biological quality; part of blood circulation
Child terms with annotated genes: regulation of vascular permeability involved in acute inflammatory response (1); negative regulation of vascular permeability (9); positive regulation of vascular permeability (8); regulation of transport across blood-brain barrier (1); regulation of blood-brain barrier permeability (3)
Aspect: biological process
Evidence codes: IBA biological aspect of ancestor; IEA electronic annotation; ISS sequence or structural similarity

Genes annotated directly (2):
- GPR4 (G protein-coupled receptor 4): involved in, ISS; IEA
- PLVAP (plasmalemma vesicle associated protein): involved in, IBA

Genes annotated directly: involved in, IEA (4):
BCR, HRH1, NPR1, PRKAA1

Further genes annotated to more specific terms (15):
ADM, APOE, SLIT2, PDE2A, TJP3, VEGFA, TJP1, FERMT2, PDE3A, DDAH1, RAMP2, PTPRJ, BMP6, CTNNBIP1, TGFB1
